# TNFSF14

Organism: Homo sapiens
Source: Harmonizome dataset Pathway Commons Protein-Protein Interactions
Set type: interacting protein
Association: protein-protein associations from low-throughput or high-throughput protein-protein interaction data
Measurement: association by data aggregation

tumor necrosis factor (ligand) superfamily, member 14. The protein encoded by this gene is a member of the tumor necrosis factor (TNF) ligand family. This protein is a ligand for TNFRSF14, which is a member of the tumor necrosis factor receptor superfamily, and which is also known as a herpesvirus entry mediator (HVEM). This protein may function as a costimulatory factor for the activation of lymphoid cells and as a deterrent to infection by herpesvirus. This protein has been shown to stimulate the proliferation of T cells, and trigger apoptosis of various tumor cells. This protein is also reported to prevent tumor necrosis factor alpha mediated apoptosis in primary hepatocyte. Two alternatively spliced transcript variant encoding distinct isoforms have been reported. [provided by RefSeq, Jul 2008] (NCBI Entrez Gene Database, 8740)

Genes (9):
APP, LTB, TNFRSF14, TRAF2, LTBR, TNFRSF6B, DIABLO, BIRC2, TRAF3

Link: http://www.ncbi.nlm.nih.gov/gene/8740
